Organism: Caenorhabditis elegans
Source: WormEnrichr library GO Biological Process AutoRIF
Set type: genes linked to the term through PubMed papers that mention both

Genes (18):
akt-1, algn-7, che-11, daf-16, ogt-1, osm-3, osm-6, ptc-1, ptc-2, ribo-1, set-1, set-16, set-2, sgk-1, stt-3, unc-49, vha-19, Y82E9BR.3

Gene list: peptidyl-serine modification (GO:0018209)
